Organism: Homo sapiens
Source: miEAA, NPInter mature

microRNAs (43):
- hsa-miR-320b
- hsa-miR-17-3p
- hsa-miR-20a-3p
- hsa-miR-93-3p
- hsa-miR-888-3p
- hsa-miR-362-3p
- hsa-miR-1267
- hsa-miR-519d-3p
- hsa-miR-372-3p
- hsa-miR-3156-5p
- hsa-miR-320c
- hsa-miR-3164
- hsa-miR-26a-2-3p
- hsa-miR-512-3p
- hsa-miR-26a-1-3p
- hsa-miR-302a-3p
- hsa-miR-520d-3p
- hsa-miR-302e
- hsa-miR-653-5p
- hsa-miR-584-5p
- hsa-miR-302c-3p
- hsa-miR-20b-3p
- hsa-miR-502-3p
- hsa-miR-367-3p
- hsa-miR-29b-2-5p
- hsa-miR-520e-3p
- hsa-miR-520f-3p
- hsa-miR-320a-3p
- hsa-miR-106b-3p
- hsa-miR-302b-3p
- hsa-miR-526b-3p
- hsa-miR-181a-2-3p
- hsa-miR-106a-3p
- hsa-miR-320d
- hsa-miR-520c-3p
- hsa-miR-500b-5p
- hsa-miR-520a-3p
- hsa-miR-587
- hsa-miR-520b-3p
- hsa-miR-373-3p
- hsa-miR-302d-3p
- hsa-miR-137-3p
- hsa-miR-499a-3p

microRNA set: SCN1A
